Organism: Homo sapiens
Source: miEAA, GO Annotations indirect mature

microRNAs (113):
hsa-let-7c-5p hsa-miR-100-5p hsa-miR-106a-5p hsa-miR-106b-5p hsa-miR-10a-5p hsa-miR-1228-3p hsa-miR-1252-5p hsa-miR-125a-5p hsa-miR-125b-5p hsa-miR-1288-5p hsa-miR-1301-3p hsa-miR-1304-3p hsa-miR-135a-5p hsa-miR-135b-5p hsa-miR-17-5p hsa-miR-185-5p hsa-miR-186-3p hsa-miR-186-5p hsa-miR-190a-3p hsa-miR-190a-5p hsa-miR-190b-5p hsa-miR-194-5p hsa-miR-197-3p hsa-miR-200b-3p hsa-miR-203a-3p
hsa-miR-20a-5p hsa-miR-20b-5p hsa-miR-21-5p hsa-miR-210-3p hsa-miR-221-3p hsa-miR-223-5p hsa-miR-23a-3p hsa-miR-24-3p hsa-miR-26b-5p hsa-miR-29a-3p hsa-miR-302a-5p hsa-miR-30a-5p hsa-miR-3119 hsa-miR-3133 hsa-miR-320a-3p hsa-miR-320c hsa-miR-324-5p hsa-miR-331-3p hsa-miR-335-5p hsa-miR-33a-5p hsa-miR-34a-3p hsa-miR-34a-5p hsa-miR-34b-3p hsa-miR-34c-5p hsa-miR-3616-5p
hsa-miR-374a-5p hsa-miR-375-3p hsa-miR-378a-3p hsa-miR-383-5p hsa-miR-3913-3p hsa-miR-410-3p hsa-miR-425-5p hsa-miR-4257 hsa-miR-4276 hsa-miR-4282 hsa-miR-4284 hsa-miR-4305 hsa-miR-4466 hsa-miR-4490 hsa-miR-449a hsa-miR-449b-5p hsa-miR-450b-3p hsa-miR-4524b-3p hsa-miR-4654 hsa-miR-4670-3p hsa-miR-4713-3p hsa-miR-4769-5p hsa-miR-4772-3p hsa-miR-4789-5p hsa-miR-4793-3p
hsa-miR-489-3p hsa-miR-5011-5p hsa-miR-505-5p hsa-miR-508-5p hsa-miR-5190 hsa-miR-519d-3p hsa-miR-548ao-5p hsa-miR-548au-3p hsa-miR-548ax hsa-miR-5585-5p hsa-miR-573 hsa-miR-574-5p hsa-miR-577 hsa-miR-6134 hsa-miR-615-3p hsa-miR-638 hsa-miR-6512-3p hsa-miR-6720-5p hsa-miR-675-5p hsa-miR-6815-5p hsa-miR-6817-3p hsa-miR-6847-5p hsa-miR-6865-5p hsa-miR-6867-5p hsa-miR-6890-3p
hsa-miR-7-5p hsa-miR-7150 hsa-miR-744-5p hsa-miR-766-3p hsa-miR-769-3p hsa-miR-7703 hsa-miR-8057 hsa-miR-8080 hsa-miR-877-5p hsa-miR-92a-3p hsa-miR-93-5p hsa-miR-935 hsa-miR-942-3p

microRNA set: pyruvate metabolic process (GO:0006090)
